speckles
Homo sapiens, Harmonizome dataset GeneRIF Biological Term Annotations

Set type: biological term
Association: gene-biological term associations from literature-supported statements describing functions of genes
Measurement: association by literature curation

Genes (40):
ACTA1, ACTB, AFF2, AFF3, AFF4, AZI2, BNC1, BNC2, CCNL2, CRYAB, DGCR8, DGKQ, DUOX1, DUOX2, DYRK1A, DYRK3, ERH, HBA2, HBB, HDAC1, HMGA1, HSPA1A, HSPB7, HTT, INPPL1,
MALAT1, MUC1, NIN, OGG1, PABPC1, PABPN1, PPP2R5C, RALBP1, RP9, SRSF1, SRSF2, TCERG1, TICAM1, TLR3, TUT1
